Liver-hepatocyte
Homo sapiens, Enrichr library Tabula Sapiens

Set type: marker genes of a cell type
Resource: https://tabula-sapiens-portal.ds.czbiohub.org/

Genes (100):
RPL3, APOB, RARRES2, GC, RPS9, ADH1B, MT-CO1, MT2A, MGST1, RPS8, EEF1A1, RPL37, AZGP1, FN1, APCS, SERPINC1, RPL11, HPD, FGB, HPX, MT-CO3, MT-CYB, RPL30, FTH1, FABP1,
C1S, SERPINA1, FGG, APOE, APOC3, CST3, RPL29, BAAT, RPS14, ALB, MT-ND4, FGL1, APOA2, B2M, MT-ND3, RPL37A, GAPDH, TTR, MT-ND2, CYP3A5, ECHS1, ASS1, ORM1, PEBP1, HAMP,
MT-ATP6, PLG, FTL, SOD1, RPL34, ALDOB, APOH, NNMT, PCK1, TPT1, MT-CO2, RPL13A, SELENOP, AGXT, SULT2A1, RPS18, RPL41, MAT1A, RPS19, C1R, RPS28, C5, CLU, CYB5A, DCXR,
MT-ND1, ORM2, CYP2E1, RPL28, RPL32, APOC1, C3, RPS6, MT-ND4L, RPLP1, AMBP, CYP3A4, CFH, SERPING1, RPS11, CP, RPS27, FGA, ANG, RPL12, MT-ND5, VTN, APOA1, KNG1, TDO2
